lateral prostate gland
Mus musculus, Alliance of Genome Resources curated wild-type expression

The lateral prostate gland (lprgl) (TS:28-28). Prostate glands are subdivided into four bilaterally symmetrical regions (known as lobes in the human); anterior, dorsal, lateral and ventral prostate gland. The regions have different morphology and gene expression profiles which are specified during development via both common and region-specific genetic pathways. The 3D anatomy of the prostate gland is extremely complex.

Identifier: EMAPA:29822
Parent terms: is a prostate gland lobe; part of prostate gland; part of prostate gland dorsolateral lobe
Child terms with annotated genes: lateral prostatic epithelium (8); lateral prostatic interstitium (4)
Aspect: anatomical structure

Genes expressed here (7):
- Atp6v0a4 (ATPase, H+ transporting, lysosomal V0 subunit A4): (TS28, knock-in reporter) PMID:27368196
- Atp6v1f (ATPase, H+ transporting, lysosomal V1 subunit F): (TS28, immunohistochemistry) PMID:27368196
- Dnmt1 (DNA methyltransferase 1): (TS28, RNA in situ)
- Kdm1a (lysine (K)-specific demethylase 1A): (TS28, RNA in situ)
- Mki67 (antigen identified by monoclonal antibody Ki 67): (TS28, immunohistochemistry) PMID:21624358
- Srd5a2 (steroid 5 alpha-reductase 2): (TS28, RNA in situ)
- Tmprss2 (transmembrane protease, serine 2): (TS28, RT-PCR) PMID:16428450

Further genes annotated to more specific terms (6):
Krt14, Cdh1, Tspo, Trp63, Nkx3-1, Acta2
